Organism: Homo sapiens
Source: Alliance of Genome Resources disease annotations
Evidence codes: IAGP association of genotype and phenotype

Associated genes (1):
- CNGB1 (cyclic nucleotide gated channel subunit beta 1): implicated, IAGP

Disease: retinitis pigmentosa 45
A retinitis pigmentosa that has material basis in mutation in the CNGB1 gene on chromosome 16q13.
Identifier: DOID:0110402
Synonyms: CNGB1-RELATED CONDITION; CNGB1-RELATED DISORDERS; CNGB1-RELATED RETINOPATHY; RP45
Parent terms: is a autosomal recessive disease; is a retinitis pigmentosa
